Organism: Sus scrofa
Source: Gene Ontology annotations
Aspect: molecular function
Evidence codes: IBA biological aspect of ancestor; IEA electronic annotation

Genes annotated directly (6):
- CNOT6 (CCR4-NOT transcription complex subunit 6): enables, IEA; IBA
- NOCT (nocturnin): enables, IEA; IBA
- PDE12 (phosphodiesterase 12): enables, IEA; IBA
- CNOT1 (CCR4-NOT transcription complex subunit 1): contributes to, IEA
- PAN3: contributes to, IEA
- PAN2: contributes to, IBA | enables, IEA

Genes annotated directly: enables, IEA (6):
PNLDC1, CNOT8, CNOT7, PARN, CNOT6L, TOE1

GO term: poly(A)-specific ribonuclease activity
Catalysis of the exonucleolytic cleavage of poly(A) to 5'-AMP.
Identifier: GO:0004535
Synonyms: poly(A)-specific RNase activity
Parent terms: is a 3'-5'-RNA exonuclease activity
